# HP_BRISK_REFLEXES

Organism: Homo sapiens
Source: MSigDB 2026.2.Hs, Human Phenotype Ontology

Brisk reflexes. Tendon reflexes that are noticeably more active than usual (conventionally denoted 3+ on clinical examination). Brisk reflexes may or may not indicate a neurological lesion. They are distinguished from hyperreflexia by the fact that hyerreflexia is characterized by hyperactive repeating (clonic) reflexes, which are considered to be always abnormal. []

Members (135):
- FASTKD2 (FASTK mitochondrial RNA regulator 2)
- UBQLN2 (ubiquilin 2)
- SET (SET nuclear proto-oncogene)
- NSD1 (nuclear receptor binding SET domain protein 1)
- SYNE1 (spectrin repeat containing nuclear envelope protein 1)
- VCP (valosin containing protein)
- GLE1 (GLE1 RNA export mediator)
- MT-TL2 (mitochondrially encoded tRNA leucine 2 (CUN))
- TANGO2 (transport and golgi organization 2 homolog)
- MDGA2 (MAM domain containing glycosylphosphatidylinositol anchor 2)
- FTL (ferritin light chain)
- AASS (aminoadipate-semialdehyde synthase)
- DARS1 (aspartyl-tRNA synthetase 1)
- WDR4 (WDR4 tRNA N7-guanosine methyltransferase non-catalytic subunit)
- EPG5 (ectopic P-granules 5 autophagy tethering factor)
- MRPS25 (mitochondrial ribosomal protein S25)
- CARS1 (cysteinyl-tRNA synthetase 1)
- SEL1L (SEL1L adaptor subunit of SYVN1 ubiquitin ligase)
- GDAP2 (ganglioside induced differentiation associated protein 2)
- WDR62 (WD repeat domain 62)
- FUS (FUS DNA/RNA binding protein)
- PEX16 (peroxisomal biogenesis factor 16)
- IER3IP1 (immediate early response 3 interacting protein 1)
- BCAT2 (branched chain amino acid transaminase 2)
- PLA2G6 (phospholipase A2 group VI)
- PPP1R15B (protein phosphatase 1 regulatory subunit 15B)
- GTPBP2 (GTP binding protein 2)
- GBA2 (glucosylceramidase beta 2)
- COX10 (cytochrome c oxidase assembly factor heme A:farnesyltransferase COX10)
- REEP1 (receptor accessory protein 1)
- MMADHC (metabolism of cobalamin associated D)
- ALS2 (alsin Rho guanine nucleotide exchange factor ALS2)
- ANO10 (anoctamin 10)
- RTN2 (reticulon 2)
- TRMT10A (tRNA methyltransferase 10A)
- NFU1 (NFU1 iron-sulfur cluster scaffold)
- ELOVL1 (ELOVL fatty acid elongase 1)
- DLAT (dihydrolipoamide S-acetyltransferase)
- SLC39A14 (solute carrier family 39 member 14)
- LETM1 (leucine zipper and EF-hand containing transmembrane protein 1)
- JAM2 (junctional adhesion molecule 2)
- NOTCH3 (notch receptor 3)
- SPTBN1 (spectrin beta, non-erythrocytic 1)
- REPS1 (RALBP1 associated Eps domain containing 1)
- COX11 (cytochrome c oxidase copper chaperone COX11)
- PPIL1 (peptidylprolyl isomerase like 1)
- CHMP1A (charged multivesicular body protein 1A)
- GNE (glucosamine (UDP-N-acetyl)-2-epimerase/N-acetylmannosamine kinase)
- H4C5 (H4 clustered histone 5)
- FUCA1 (alpha-L-fucosidase 1)
- CNBP (CCHC-type zinc finger nucleic acid binding protein)
- ATG5 (autophagy related 5)
- MT-TL1 (mitochondrially encoded tRNA leucine 1 (UUA/G))
- SPTLC2 (serine palmitoyltransferase long chain base subunit 2)
- PI4K2A (phosphatidylinositol 4-kinase type 2 alpha)
- NFIX (nuclear factor I X)
- MT-TS1 (mitochondrially encoded tRNA serine 1 (UCN))
- PDE8B (phosphodiesterase 8B)
- TSPOAP1 (TSPO associated protein 1)
- NDUFS8 (NADH:ubiquinone oxidoreductase core subunit S8)
- RAB3A (RAB3A, member RAS oncogene family)
- ATP13A2 (ATPase cation transporting 13A2)
- SLC52A3 (solute carrier family 52 member 3)
- POU4F1 (POU class 4 homeobox 1)
- KCNMA1 (potassium calcium-activated channel subfamily M alpha 1)
- PITRM1 (pitrilysin metallopeptidase 1)
- MT-TN (mitochondrially encoded tRNA asparagine)
- UGGT1 (UDP-glucose glycoprotein glucosyltransferase 1)
- PRR12 (proline rich 12)
- SLC6A5 (solute carrier family 6 member 5)
- GEMIN5 (gem nuclear organelle associated protein 5)
- FBLN5 (fibulin 5)
- SCO2 (synthesis of cytochrome C oxidase 2)
- MSTN (myostatin)
- ERCC1 (ERCC excision repair 1, endonuclease non-catalytic subunit)
- ELN (elastin)
- BSCL2 (BSCL2 lipid droplet biogenesis associated, seipin)
- WSB2 (WD repeat and SOCS box containing 2)
- PAK3 (p21 (RAC1) activated kinase 3)
- BORCS8 (BLOC-1 related complex subunit 8)
- IMPDH2 (inosine monophosphate dehydrogenase 2)
- TACO1 (translational activator of cytochrome c oxidase I)
- SPG11 (SPG11 vesicle trafficking associated, spatacsin)
- ABCB7 (ATP binding cassette subfamily B member 7)
- MAL (mal, T cell differentiation protein (MAL blood group))
- SPAST (spastin)
- SLC9A7 (solute carrier family 9 member A7)
- TH (tyrosine hydroxylase)
- GRM1 (glutamate metabotropic receptor 1)
- COQ8A (coenzyme Q8A)
- COX6B1 (cytochrome c oxidase subunit 6B1)
- SURF1 (SURF1 cytochrome c oxidase assembly factor)
- RNASEH1 (ribonuclease H1)
- PKDCC (protein kinase domain containing, cytoplasmic)
- SMG9 (SMG9 nonsense mediated mRNA decay factor)
- NR4A2 (nuclear receptor subfamily 4 group A member 2)
- MMAA (metabolism of cobalamin associated A)
- PMPCA (peptidase, mitochondrial processing subunit alpha)
- CAMTA1 (calmodulin binding transcription activator 1)
- GLYCTK (glycerate kinase)
- SLC1A4 (solute carrier family 1 member 4)
- TBCD (tubulin folding cofactor D)
- TMEM106B (transmembrane protein 106B)
- HARS1 (histidyl-tRNA synthetase 1)
- GCH1 (GTP cyclohydrolase 1)
- SCO1 (synthesis of cytochrome C oxidase 1)
- SORD (sorbitol dehydrogenase)
- LYRM7 (LYR motif containing 7)
- VRK1 (VRK serine/threonine kinase 1)
- SLC16A2 (solute carrier family 16 member 2)
- SIGMAR1 (sigma receptor chaperone 1)
- COXFA4 (cytochrome c oxidase associated subunit FA4)
- TUBGCP2 (tubulin gamma complex component 2)
- RNF170 (ring finger protein 170)
- COX5A (cytochrome c oxidase subunit 5A)
- COG5 (component of oligomeric golgi complex 5)
- COQ5 (coenzyme Q5, methyltransferase)
- MARK2 (microtubule affinity regulating kinase 2)
- COX15 (cytochrome c oxidase assembly factor COX15)
- CDC40 (cell division cycle 40)
- SMC5 (structural maintenance of chromosomes 5)
- ALDH18A1 (aldehyde dehydrogenase 18 family member A1)
- EXOSC9 (exosome component 9)
- PIGA (phosphatidylinositol glycan anchor biosynthesis class A)
- ADSL (adenylosuccinate lyase)
- CADM3 (cell adhesion molecule 3)
- PEX19 (peroxisomal biogenesis factor 19)
- ITPR1 (inositol 1,4,5-trisphosphate receptor type 1)
- TRMT2B (tRNA methyltransferase 2B)
- ERLIN1 (ER lipid raft associated 1)
- TARDBP (TAR DNA binding protein)
- SPTLC1 (serine palmitoyltransferase long chain base subunit 1)
- SCN1A (sodium voltage-gated channel alpha subunit 1)
- PARK7 (Parkinsonism associated deglycase)
- GNS (glucosamine (N-acetyl)-6-sulfatase)

Exact source: HP:0001348
